Organism: Homo sapiens
Source: Enrichr library Rummagene transcription factors
Set type: gene sets mined from supplementary tables of open-access papers
Resource: https://rummagene.com/

Genes (17):
ABCC8, APPL1, BLK, CEL, GCK, HNF1A, HNF1B, HNF4A, INS, KCNJ11, KLF11, NEUROD1, PAX4, PCBD1, PDX1, RFX6, WFS1

Gene list: PMC9659663-EDM2-5-e372-s001.xlsx-eTable2-eTable 2 Estimated Maximum Credible Population Allele Frequency For Known MODY Genes HNF4A
Study: PMC9659663
